Phenotype: coflocculating cells
Species: Schizosaccharomyces pombe
Database: PomBase single-locus phenotype annotations
Description: A cell population phenotype that reflects increased occurrence of coflocculation. In coflocculation, yeast cells coaggregate with cells of another species, usually bacteria.
Identifier: FYPO:0001203
Synonyms: co-flocculating cells; increased coflocculation
Parent terms: is a increased flocculation

Genes whose perturbation gives this phenotype (1):
- gms1 (Golgi UDP-galactose transmembrane transporter Gms1): gms1delta (deletion, cell growth assay) PMID:11472912; gms1delta (deletion, microscopy) PMID:11472912; gms1delta (deletion, microscopy) PMID:11693916; 2 more
